Organism: Homo sapiens
Source: GeneSigDB
Tissue: Leukemia
Study organism: Human
Platform: Agilent Array (custom)
Source paper: PMID 19855078, TableS3d1

Genes (16):
YAP1 ACVRL1 TIPE1 KLF10 CTNNBIP1 ANKRD42 TBX2 PRDM12 CLBA1 LAMB1 CDH3 DDX27 NRTN PEAK3 B3GNT1 FBXW2

Signature: Leukemia_Stumpel09_20genes_3D
Table S3. The top 20 of genes most significantly hypermethylated in each genetic subtype of infant ALL (compared with the other subgroups) are listed in order of decreasing statistical significance Top20 methylated in wild-type MLL cases: (permutation testing (global test): p-value=0)
